Organism: Homo sapiens
Source: Harmonizome dataset Pathway Commons Protein-Protein Interactions
Set type: interacting protein
Association: protein-protein associations from low-throughput or high-throughput protein-protein interaction data
Measurement: association by data aggregation

Genes (575):
AARS1, ABCE1, ACAT1, ACO2, ACP1, ACSM3, ACTC1, ACTN4, ACTR2, ACTR3, ADAMTSL4, AFDN, AIMP2, AK2, AKR7A2, ALDH18A1, ALDOA, ALYREF, ANKHD1, ANKRD17, ANP32B, ANXA1, AP2A1, AP2M1, AP2S1,
APOE, APP, APRT, ARCN1, ARF5, ARL2, ARPC3, ATAD3A, ATF2, ATP5F1A, ATP5F1B, ATP5F1C, ATP5ME, ATXN1L, ATXN2L, BLVRB, BMI1, BOLA2, BRCA1, BUB3, BYSL, CACYBP, CAD, CAPN1, CAPNS1,
CAPRIN1, CAPZA1, CAPZB, CBL, CBX1, CBX3, CBX5, CCAR1, CCT2, CCT3, CCT4, CCT5, CCT6A, CCT7, CCT8, CD2AP, CDK1, CENPA, CFL1, CHCHD3, CHD4, CHMP2A, CHMP4B, CIRBP, CLIC1,
CLTA, CLTC, CNBP, CNOT1, COASY, COPA, CORO1C, CPSF7, CRKL, CSE1L, CSNK1A1, CSNK2B, CTSD, CTSH, CUL3, CYCS, DARS1, DAZAP1, DBN1, DDOST, DDX1, DDX17, DDX18, DDX21, DDX39B,
DDX3X, DDX42, DDX5, DDX6, DECR1, DEK, DHX15, DHX16, DHX30, DIAPH1, DIDO1, DNAJC7, DNM2, DNMT1, DRG1, DYNC1H1, EBNA1BP2, EDC4, EED, EEF1B2, EEF1D, EEF2, EFTUD2, EIF2S1, EIF3A,
EIF3C, EIF3D, EIF3E, EIF3I, EIF3K, EIF3L, EIF4A3, EIF4E, EIF4G1, EIF4G2, EIF4H, ELAVL1, EMD, EPN1, EPRS1, EPS15, EPS15L1, ERBB2, ERLIN1, ESD, ESYT1, ETF1, EZH2, FARSB, FASN,
FBL, FERMT3, FKBP4, FLNA, FLNB, FLNC, FLOT1, FN1, FSCN1, FUBP1, FUBP3, FUS, G3BP1, GALK1, GANAB, GAPDH, GART, GCN1, GLRX3, GMPS, GNAI3, GNB1L, GOLGA7, GP1BB, GRB2,
GSTK1, GSTP1, GTF2B, H1-1, H1-10, H1-2, H1-4, H2AX, H2BC13, H2BC3, H2BC7, H3-3A, H3-4, H3C2, H4C6, HADHA, HBA2, HBE1, HBG1, HBG2, HBZ, HDAC1, HDAC2, HDGF, HEATR1,
HIP1, HIP1R, HK2, HMGA1, HMGB2, HNRNPA0, HNRNPA1, HNRNPA2B1, HNRNPA3, HNRNPAB, HNRNPC, HNRNPD, HNRNPDL, HNRNPH1, HNRNPH3, HNRNPK, HNRNPL, HNRNPM, HNRNPR, HNRNPU, HP1BP3, HSD17B10, HSP90AA1, HSP90AB1, HSPA1B,
HSPA4, HSPA5, HSPA6, HSPA8, HSPA9, HSPB1, HSPD1, HSPE1, IARS1, IGF2BP1, IGF2BP2, IGF2R, IGHG1, ILF2, IMMT, INPPL1, IPO5, IPO7, IST1, ITGA5, ITSN2, KHSRP, KIDINS220, KIF2C, KPNA2,
KPNB1, KRT16, KRT19, KRT2, KRT6A, KRT8, KRT9, LARP1, LARS1, LDHA, LGALS1, LMNA, LMNB1, LONP1, LRPPRC, LRRC59, LSM3, LYPLA1, LYPLA2, MACF1, MACROD1, MACROH2A2, MAP4, MAPK1, MAPRE1,
MARS1, MATR3, MAX, MBNL1, MCM2, MCM4, MCM5, MCM7, MDN1, MEMO1, MIF, MRPL19, MRPL43, MRPS23, MRTO4, MTHFD1, MTREX, MYBBP1A, MYC, MYH9, MYL6, MYO18A, NAA15, NAA38, NACA,
NAPA, NDUFA2, NDUFS1, NDUFS3, NEDD8, NONO, NOP56, NQO1, NSUN2, NTPCR, NUCLEOLIN, NUDC, NUDT21, NUP155, NUP188, NUP210, NUP214, NUP93, PABPC1, PABPC4, PAFAH1B3, PAICS, PARP1, PCBP1, PCBP2,
PCM1, PCMT1, PDCD10, PDCD6, PDCD6IP, PDHA1, PES1, PFDN2, PFKL, PFKP, PFN1, PGAM5, PHB1, PHB2, PHF14, PHF5A, PHGDH, PI4KA, PICALM, PIK3R2, PIN1, PLEC, PMVK, PNP, PPA1,
PPIA, PPID, PPIH, PPIL1, PPP1CA, PPP1CB, PPP1CC, PPP2R1A, PPT1, PRDX1, PRDX2, PRDX6, PRKDC, PRMT1, PRMT5, PRPF3, PRPF8, PRRC2C, PSMA1, PSMA4, PSMA7, PSMB1, PSMB2, PSMC5, PSMC6,
PSMD11, PSMD12, PSMD13, PSMD2, PSMD3, PSMD9, PSME3, PTBP1, PTGES3, PTPN11, PTPN23, PUM1, PYCR1, QARS, QKI, RAB10, RAB35, RAC1, RAC2, RACK1, RAN, RANBP1, RAP1B, RAP2B, RARS1,
RAVER1, RBM14, RBM3, RBM4, RBMX, RCC1, RCC2, RFC4, RNF2, RPA1, RPL10, RPL10A, RPL11, RPL12, RPL13, RPL13A, RPL15, RPL17, RPL18, RPL18A, RPL19, RPL21, RPL22, RPL23, RPL23A,
RPL26, RPL3, RPL30, RPL31, RPL32, RPL35, RPL38, RPL4, RPL5, RPL6, RPL7, RPL7A, RPLP0, RPN1, RPS11, RPS13, RPS14, RPS15A, RPS18, RPS19, RPS2, RPS20, RPS21, RPS23, RPS24,
RPS26, RPS27, RPS28, RPS3, RPS3A, RPS4X, RPS5, RPS6, RPS7, RPS9, RPSA, RSL1D1, RUVBL2, S100A7, S100A8, SAR1B, SARS1, SART3, SCAP, SCRIB, SDCBP, SDHA, SDHB, SEC24C, SEC31A,
SEPTIN7, SF1, SF3B3, SFPQ, SLC25A5, SLC2A1, SLIRP, SMARCA4, SMARCA5, SMCHD1, SND1, SNRNP200, SNRNP70, SNRPD1, SNRPD2, SNRPD3, SNRPF, SNX3, SPOP, SPTBN1, SRI, SRM, SRP14, SRP9, SRPK1,
SRSF1, SRSF6, SRSF9, SSRP1, STAT5B, STIP1, STMN1, STOM, STON2, SUMO1, SUMO2, SUMO3, SUZ12, SYK, SYNCRIP, TAGLN2, TARDBP, TARS1, TBC1D15, TCERG1, TCP1, TFAM, TIAL1, TMPO, TNPO1,
TOMM34, TOP1, TOP2A, TPR, TRAP1, TTC9C, TTLL12, TUBB, TUBB4B, TUBB6, TUFM, TXN, TYMS, U2AF2, UBAP2L, UBC, UBD, UBE2M, UBE2NL, UBL5, UBR4, UCK2, UPF1, UTP18, VAMP8,
VAPA, VARS1, VASP, VCAM1, VCL, VCP, VDAC1, VDAC2, VIM, VPS35, VTA1, WDR36, WDR77, XPO1, XPO5, XRCC5, XRCC6, YARS1, YBX1, YES1, YTHDF2, YWHAB, YWHAE, YWHAZ, ZYX

Gene list: H2AFY
H2A histone family, member Y. Histones are basic nuclear proteins that are responsible for the nucleosome structure of the chromosomal fiber in eukaryotes. Nucleosomes consist of approximately 146 bp of DNA wrapped around a histone octamer composed of pairs of each of the four core histones (H2A, H2B, H3, and H4). The chromatin fiber is further compacted through the interaction of a linker histone, H1, with the DNA between the nucleosomes to form higher order chromatin structures. This gene encodes a member of the histone H2A family. It replaces conventional H2A histones in a subset of nucleosomes where it represses transcription and participates in stable X chromosome inactivation. Alternative splicing results in multiple transcript variants encoding different isoforms. [provided by RefSeq, Jul 2008] (NCBI Entrez Gene Database, 9555)
Link: http://www.ncbi.nlm.nih.gov/gene/9555
